Organism: Homo sapiens
Source: Rat Genome Database disease ontology annotations
Evidence codes: EXP inferred from experiment

Genes annotated directly (1):
- GJA1 (gap junction protein alpha 1): EXP from CTD

Disease: Basaran Yilmaz Syndrome
Identifier: DOID:9005856
Synonyms: Keratoderma, hypotrichosis and leukonychia totalis
Parent terms: is a pigmentation disease; is a syndrome; is a palmoplantar keratosis; is a nail disease; is a hypotrichosis
